# MKN28

Organism: Homo sapiens
Source: Enrichr library DepMap CRISPR GeneDependency CellLines 2023
Set type: genes whose CRISPR knockout reduces the fitness of a cancer cell line
Resource: https://depmap.org/

Genes (595):
AARS2, AASDHPPT, ACACA, ACAD9, ADAM11, ADAT3, ADSS2, AGBL3, AGPAT5, AHCYL1, AIFM1, AIFM3, AK1, AKTIP, ALG10B, ALX3, AMY2A, ANAPC13, ANKRD17, AP3M2, ARF1, ARHGEF7, ARL1, ARMH1, ARPC2,
ASCC3, ASH1L, ATAD5, ATP13A1, ATP23, ATP5MC1, ATP5ME, ATP5MG, ATP5MGL, ATP5PF, ATP5PO, ATXN10, AURKAIP1, BARD1, BCS1L, BET1, BLTP2, BNIP2, BOLA3, BRAT1, BRCA1, BRCA2, BRK1, BRMS1, C16orf86,
C16orf90, C18ORF21, C1QBP, C9orf78, CACNB3, CALML6, CAMTA1, CASC3, CBLL1, CBX3, CCDC12, CCDC137, CCDC27, CCIN, CCNC, CD2BP2, CEP104, CEP135, CEP350, CEP85, CEPT1, CERS2, CFAP57, CHST8, CIP2A,
CKS2, CLK2, CLPB, CMAS, CMC1, CNIH2, CNOT2, CNOT9, CNPY2, COA5, COA7, COASY, COG2, COIL, COPRS, COQ2, COQ7, COX10, COX11, COX19, COX4I1, COX5B, COX6B1, COX6C, COXFA4,
CPAMD8, CPAP, CPOX, CREBBP, CRYBA1, CSNK2A1, CSTA, CTBP2, CTNNB1, CWC25, CXADR, CYB5R4, CYFIP1, DARS2, DCP2, DDI2, DDN, DDX17, DDX50, DERL2, DFFB, DHODH, DHX30, DHX40, DIP2B,
DKK4, DLD, DLST, DMAC2, DNAJB6, DNAJC19, DNAJC30, DPM1, DPM2, DPPA3, DROSHA, EARS2, ECSIT, EDC4, EEF1A1, EFNA3, EFR3A, EIF1AY, EIF4E2, EMC1, EMC2, EMC4, ENO1, EPOP, ERI2,
EXOC4, EXOC8, EXTL2, FAAP20, FAAP24, FAM229A, FAM50A, FANCL, FANCM, FARS2, FASTKD5, FBXL5, FBXO11, FCGR1A, FDX1, FKBPL, FLOT2, FOXM1, FPGS, FSD1L, FUBP1, GADD45GIP1, GART, GCSH, GFM2,
GGTLC1, GLRX5, GMNN, GNAI3, GNB1, GP1BB, GPAT2, GPATCH1, GPI, GPX8, GRSF1, GSDMA, GTF3C6, H2AC7, H2AC8, H2BC17, H6PD, HAPLN2, HAPSTR1, HAX1, HCCS, HDHD5, HEXIM1, HIC2, HIGD1A,
HIGD2A, HK1, HNF1B, HNRNPA1, HNRNPA1L2, HNRNPD, HSD17B10, HSF1, HSP90AB1, ICMT, IDH3A, IDI1, IER3IP1, IGF1R, IMPDH2, INHBE, INTS14, INTS4, IQCB1, IRS2, ISCA1, ITGAV, ITGB5, KCNA10, KDF1,
KDM8, KHDRBS1, KHDRBS3, KIF22, KLHL11, KLHL22, KRABD5, KRT8, LARS2, LCE1F, LCE2C, LENG1, LGALS9, LIAS, LIN54, LIN9, LRRC47, LSM12, LYRM2, MAPK6, MARK2, MATR3, MBTD1, MCPH1, MDM2,
MED10, MED24, MED7, MEIOC, METTL17, MFN1, MICOS13, MIMS1, MIX23, MMGT1, MORN1, MPDU1, MPI, MRE11, MRGPRX3, MRPL11, MRPL12, MRPL14, MRPL15, MRPL16, MRPL17, MRPL18, MRPL19, MRPL2, MRPL20,
MRPL23, MRPL24, MRPL28, MRPL3, MRPL44, MRPL46, MRPL48, MRPL50, MRPL51, MRPL54, MRPS15, MRPS18B, MRPS25, MRPS26, MRPS27, MRPS28, MRPS30, MRPS31, MRPS33, MRPS7, MRPS9, MTHFD1, MTO1, MTRF1L, MYBL2,
NAA30, NAA35, NAA38, NACA2, NARS2, NCKAP1, NCOA6, NDE1, NDUFA1, NDUFA10, NDUFA13, NDUFA2, NDUFA3, NDUFA6, NDUFA8, NDUFA9, NDUFAF3, NDUFAF7, NDUFB1, NDUFB11, NDUFB2, NDUFB4, NDUFB5, NDUFB6, NDUFB8,
NDUFC1, NDUFS1, NDUFS2, NDUFS3, NDUFS7, NDUFV1, NDUFV2, NFU1, NIPBL, NIT2, NKTR, NME2, NPEPPS, NPHP4, NPM1, NR0B2, NR2F2, NRBF2, NRDC, NSMCE1, NSUN4, NUDT16L1, NUP35, NUP37, OLFML3,
OVGP1, P4HA1, PACS1, PALB2, PARD6B, PARK7, PCNX3, PDCL, PDE12, PDPR, PDSS1, PDZD4, PER3, PEX10, PEX11B, PFAS, PHF12, PHF20, PIAS1, PIK3CA, PIK3R4, PITRM1, PIWIL3, PKN2, PLA2G12A,
PLA2G7, PMM2, PNRC2, POLD4, POLQ, POLR1D, POLR1G, POLR3D, PPM1J, PPP2R2A, PPP6C, PPP6R3, PRDM16, PRDX1, PRDX2, PRKAG1, PRKCZ, PRKRIP1, PRORP, PRPF39, PRRC2A, PTBP1, PTGES3, PTK2, PTP4A1,
PYM1, QRSL1, RAB10, RAB18, RAB6A, RAB7A, RAD23A, RANBP1, RARS2, RASA2, RBM10, RBM12, RBM33, RCE1, RCOR2, RELA, RERE, REV3L, RFK, RGP1, RHBDF1, RHOC, RMND1, RNASEK, RNF168,
RNF40, RPL13A, RPL15, RPL21, RPL23A, RPL35A, RPL36A, RPL6, RPL7L1, RPRD1B, RPRD2, RPS10, RPS2, RPSA, RRAGC, RRN3, RRP36, RSAD1, RSRC2, RTN4IP1, RTTN, RUNDC3A, SACK1C, SACK1D, SAP130,
SCAF11, SCAND1, SCG5, SDHAF2, SDHB, SEC24C, SEL1L, SEPHS2, SETD2, SETDB1, SFTA2, SFTPA1, SHLD1, SHLD2, SINHCAF, SLC25A18, SLC25A26, SLC25A5, SLC29A2, SLC2A7, SLC30A9, SLC39A10, SLC3A2, SLC7A5, SLIRP,
SLMAP, SLX9, SMARCA4, SMARCC1, SMG1, SMIM1, SNRNP48, SNRPA, SNRPD3, SPRR1B, SPTSSA, SRC, SSBP1, SSR2, STEEP1, STRIP1, STX4, STXBP3, SUGP2, SUMO2, SUZ12, SV2A, SVBP, SYT11, TACC3,
TADA2A, TADA3, TAF1D, TAF3, TAFAZZIN, TAPT1, TBC1D28, TECR, TEFM, TEKT2, TFG, THAP7, TIGD3, TIMM17A, TIMM50, TIMMDC1, TIPRL, TKT, TLCD1, TM6SF2, TM7SF2, TMEM167A, TMEM242, TMEM41B, TMEM52,
TMT1A, TMX2, TOMM70, TOX4, TP53BP2, TP73, TPRG1L, TPRKB, TRIM28, TRMT10C, TRNAU1AP, TSC1, TSC2, TSFM, TSSK3, TUFM, TWF1, UBA6, UBC, UBE2H, UBE2K, UBE2T, UBR5, UFC1, UFM1,
UNC119, UNC50, UQCC3, UQCRB, UROS, USB1, USE1, USP18, UTP14A, UVRAG, VDAC2, VDAC3, VPS29, VPS36, VPS4A, VPS53, VPS54, WARS2, WASF2, WBP4, WDR26, WDR36, WDR44, WDR48, WDR70,
WDR73, WDTC1, XRCC2, YAP1, YEATS2, YME1L1, YWHAZ, ZBTB41, ZC3H10, ZFR, ZFX, ZNF132, ZNF143, ZNF217, ZNF236, ZNF273, ZNF658, ZNF730, ZNRD2, ZRANB2
